Relations of Homo sapiens FAM110A in MSigDB transcription factor motif sets, through Pathway Commons

FAM110A has its expression controlled by ELF1; ELF2; ELK1; ETS2; FOXF2; FOXO1; GABPA; GABPB2; LEF1; PAX2; PAX4; REPIN1; SPI1; STAT6; TCF3.